Organism: Mus musculus
Source: Alliance of Genome Resources disease annotations
Evidence codes: IEA electronic annotation

Associated genes (14):
- Nfkbia (nuclear factor of kappa light polypeptide gene enhancer in B cells inhibitor, alpha): implicated via orthology, IEA based on cact (Dme)
- Nfkbib (nuclear factor of kappa light polypeptide gene enhancer in B cells inhibitor, beta): implicated via orthology, IEA based on cact (Dme)
- Tlr4 (toll-like receptor 4): implicated via orthology, IEA based on Tl (Dme)
- Tlr1 (toll-like receptor 1): implicated via orthology, IEA based on Tl (Dme)
- Dnm2 (dynamin 2): implicated via orthology, IEA based on shi (Dme)
- Dnm3 (dynamin 3): implicated via orthology, IEA based on shi (Dme)
- Tlr6 (toll-like receptor 6): implicated via orthology, IEA based on Tl (Dme)
- Nfkbie (nuclear factor of kappa light polypeptide gene enhancer in B cells inhibitor, epsilon): implicated via orthology, IEA based on cact (Dme)
- Col4a6: implicated via orthology, IEA based on Col4a1 (Dme)
- Lemd3 (LEM domain containing 3): implicated via orthology, IEA based on LEMD3 (Hsa)
- Serpinf1 (serine (or cysteine) peptidase inhibitor, clade F, member 1): marker via orthology, IEA based on SERPINF1 (Hsa)
- Dnm1 (dynamin 1): implicated via orthology, IEA based on shi (Dme)
- Tlr2 (toll-like receptor 2): implicated via orthology, IEA based on Tl (Dme)
- Col4a2: implicated via orthology, IEA based on Col4a1 (Dme)

Further genes annotated to more specific terms (191):
Ace, Adamts13, Adamts2, Adipoq, Aebp1, Ager, Agt, Ano5, Anxa5, Arpc2, Atp7a, Atp7b, B3galt6, B4galt7, Bank1, Bdnf, Bmp1, C1ra, C1rb, C1s1, C1s2, C3, Cav1, Ccdc134, Ccl12,
Ccl2, Ccl20, Ccl3, Ccl4, Ccr6, Cd86, Cenpc1, Cfb, Chi3l1, Chst14, Clu, Col1a1, Col1a2, Col2a1, Col3a1, Col4a3, Col4a4, Col4a5, Col5a1, Col5a2, Col7a1, Cp, Creb3l1, Crh, Crp,
Crtap, Csf1, Ctss, Cx3cl1, Cx3cr1, Cxcl10, Cxcl16, Cxcl5, Cxcl9, Cxcr3, Cxcr6, Dcn, Dse, Edn1, Eln, Esr1, Esr2, F11r, F2, Fas, Fbn1, Fcgr2b, Fcgr3, Fkbp10, Fkbp14,
Fli1, Flna, Flt4, Fosl2, Gpx3, Grip1, Gstm1, Gstm2, Gstm3, Gstm6, H2-Aa, H2-D1, H2-Eb1, H2-Eb2, H2-K1, H2-L, H2-Q1, H2-Q10, H2-Q2, H2-Q4, H2-Q6, H2-Q7, H2-Q8, H2-T23, Hfe,
Hgf, Hmgb1, Hnrnpl, Icam1, Ifitm5, Ifng, Igfbp3, Il10, Il13, Il13ra1, Il17a, Il17f, Il1b, Il1r1, Il2, Il23r, Il25, Il27, Il27ra, Il4, Il6, Irak1, Jak2, Jam3, Kdelr2,
Kdr, Lox, Lrp5, Lta, Lum, Mbl2, Mbtps2, Mesd, Mmp1a, Mmp1b, Mmp3, Mmp9, Mpv17, Muc1, Myh9, Nat1, Nat2, Nat3, Ngf, Notch4, P3h1, P4hb, Pdgfrb, Pecam1, Pf4,
Pgf, Phldb1, Plod1, Plod2, Ppib, Prdm5, Ptgs2, Ptpn22, Rbp4, Sec24d, Selenop, Serpine1, Serpinf2, Serpinh1, Slc11a1, Slc39a13, Smad4, Smpd3, Snrnp70, Snrpb, Snrpc, Sp7, Sparc, Stat4, Suco,
Tap1, Tap2, Tent5a, Tgfb1, Tgfbr1, Thbs2, Tmem38b, Tnf, Tnxb, Top2a, Tslp, Vegfa, Vwf, Wnt1, Wrn, Zfp469

Disease: collagen disease
A connective tissue disease that characterized by connective tissue disease that has material basis in inheritable defects in collagen.
Identifier: DOID:854
Synonyms: collagen diseases; collagen disorder
Parent terms: is a connective tissue disease
Child terms with annotated genes: Kniest dysplasia (1); Alport syndrome (8); osteogenesis imperfecta (29); Ehlers-Danlos syndrome (29); mixed connective tissue disease (9); scleroderma (120); epidermolysis bullosa dystrophica (5); polymyalgia rheumatica (6); Keloid (1)
